# abnormal lung alveolus development

Organism: Mus musculus (genes given as human orthologs)
Source: Harmonizome dataset MPO Gene-Phenotype Associations
Set type: phenotype
Association: gene-phenotype associations from phenotyping studies of knockout mice
Measurement: association by various assays depending on phenotype

anomaly in the formation of the sacs for holding air in the lungs, which are formed by the terminal dilation of air passageways (Mammalian Phenotype Ontology, MP_0010995)

Genes (41):
- PDGFA (platelet derived growth factor subunit A)
- ELN (elastin)
- FGF10 (fibroblast growth factor 10)
- CREB1 (cAMP responsive element binding protein 1)
- FGFR3 (fibroblast growth factor receptor 3)
- SAFB (scaffold attachment factor B)
- MMP2 (matrix metallopeptidase 2)
- NEUROD1 (neuronal differentiation 1)
- LYST (lysosomal trafficking regulator)
- NR3C1 (nuclear receptor subfamily 3 group C member 1)
- BAG6 (BAG cochaperone 6)
- HOXA5 (homeobox A5)
- TGFB3 (transforming growth factor beta 3)
- RARB (retinoic acid receptor beta)
- DHCR7 (7-dehydrocholesterol reductase)
- ERRFI1 (ERBB receptor feedback inhibitor 1)
- FBLN1 (fibulin 1)
- LMNB1 (lamin B1)
- CBY1 (chibby 1, beta catenin antagonist)
- TMEM38B (transmembrane protein 38B)
- WWTR1 (WW domain containing transcription regulator 1)
- GAK (cyclin G associated kinase)
- FOXP2 (forkhead box P2)
- CEBPA (CCAAT enhancer binding protein alpha)
- MMP14 (matrix metallopeptidase 14)
- PKDCC (protein kinase domain containing, cytoplasmic)
- FOXF1 (forkhead box F1)
- HBEGF (heparin binding EGF like growth factor)
- PTGES3 (prostaglandin E synthase 3)
- TMTC3 (transmembrane O-mannosyltransferase targeting cadherins 3)
- LFNG (LFNG O-fucosylpeptide 3-beta-N-acetylglucosaminyltransferase)
- HOPX (HOP homeobox)
- NPAS3 (neuronal PAS domain protein 3)
- EGFR (epidermal growth factor receptor)
- FGFR2 (fibroblast growth factor receptor 2)
- FBN1 (fibrillin 1)
- TIMP3 (TIMP metallopeptidase inhibitor 3)
- CITED2 (Cbp/p300 interacting transactivator with ED-rich tail 2)
- HIF3A (hypoxia inducible factor 3 subunit alpha)
- PECAM1 (platelet and endothelial cell adhesion molecule 1)
- RC3H2 (ring finger and CCCH-type domains 2)

Link: http://www.informatics.jax.org/searches/Phat.cgi?id=MP:0010995
